Organism: Gallus gallus
Source: Gene Ontology annotations
Aspect: biological process
Evidence codes: IBA biological aspect of ancestor; IEA electronic annotation

Genes annotated directly (2):
- MAGOH (mago homolog, exon junction complex core component): involved in, IEA; IBA
- SCNM1 (sodium channel modifier 1): involved in, IEA; IBA

Genes annotated directly: involved in, IEA (22):
A0A8V0Z6I0 NRDE2 SCAF11 SRSF11 IVNS1ABP SRSF1 SNRPF TARDBP PRPF18 SLU7 RP9 SRPK2 SNRNP27 PRPF38B ARVCF SRSF10 SYF2 RNPC3 USB1 SNRPD2 SRRM3 PRPF4B

Genes annotated directly: involved in, IBA (5):
ACIN1, GPATCH11, SMU1, WBP11, WBP4

Further genes annotated to more specific terms (215):
A0A8V0X1H8, A0A8V0X8W5, A0A8V0X9V7, A0A8V0XAG1, A0A8V0XD43, A0A8V0XSS0, A0A8V0XSV3, A0A8V0XSV8, A0A8V0XT48, A0A8V0XTI2, A0A8V0XTN3, A0A8V0XTQ2, A0A8V0XUF3, A0A8V0XUJ3, A0A8V0XUT2, A0A8V0XX46, A0A8V0XXZ9, A0A8V0XYA7, A0A8V0XYH9, A0A8V0XYQ4, A0A8V0XZ70, A0A8V0XZ90, A0A8V0XZ92, A0A8V0XZB1, A0A8V0XZC8,
A0A8V0XZG3, A0A8V0XZU9, A0A8V0Y036, A0A8V0Y0B1, A0A8V0Y0Q4, A0A8V0Y0W1, A0A8V0Y1R2, A0A8V0Y231, A0A8V0Y249, A0A8V0Y2T6, A0A8V0Y2U6, A0A8V0Y2Y5, A0A8V0Y399, A0A8V0Y3C2, A0A8V0Y3D2, A0A8V0Y3P0, A0A8V0Y3P4, A0A8V0Y5E7, A0A8V0Y5T9, A0A8V0Y6I6, A0A8V0Y6P7, A0A8V0Y7K1, A0A8V0Y7Q6, A0A8V0YUS2, AAR2,
AQR, BCAS2, BCLAF3, BUD13, BUD31, C2orf49, C9orf78, CACTIN, CASC3, CCDC84, CCDC94, CDC40, CDC5L, CDK13, CELF1, CELF2, CELF3, CELF4, CELF5, CELF6, CFAP410, CLNS1A, CLP1, COIL, CRNKL1,
CTNNBL1, CWC15, CWC22, CWC25, CWF19L2, DBR1, DCPS, DDX1, DDX17, DDX20, DDX41, DDX42, DDX46, DDX5, DGCR14, DHX38, DHX40, DHX8, DNAJC17, EFTUD2, EIF4A3, ERN1, FAM179B, GEMIN2, GEMIN4,
GEMIN5, GEMIN7, GEMIN8, GPKOW, HNRNPA1, HNRNPA3, HNRNPM, HNRNPU, HNRNPUL1, HTATSF1, ISY1, KHDC4, LOC112530002, LOC121107541, LOC121108097, LOC121112994, LOC422214, LSM3, LSM4, LSM5, LSM6, LSM8, LUC7L, LUC7L2, LUC7L3,
METTL14, METTL16, METTL3, MFAP1, NCBP2, NCL, NHP2, PAXBP1, PHF5A, PLRG1, PPIE, PPIL1, PRMT5, PRMT7, PRPF19, PRPF3, PRPF38A, PRPF4, PRPF40A, PRPF6, PRPF8, PSIP1, PYROXD1, QKI, RAB33A,
RBM10, RBM14, RBM17, RBM20, RBM22, RBM41, RBM6, RBMXL1, RCJMB04_12m8, RNF113B, RNPS1, RSRC1, RSRP1, RTCB, RTRAF, SART3, SDE2, SETX, SF3A1, SF3A2, SF3A3, SF3B1, SF3B3, SF3B4, SF3B5,
SF3B6, SFPQ, SFSWAP, SLIRP, SNIP1, SNRNP200, SNRNP25, SNRNP35, SNRNP40, SNRPA1, SNRPB2, SNRPC, SNRPD1, SNRPD3, SNRPE, SNRPGP15, SNRPN, SNW1, SRPK1, SRSF6, STRAP, TFIP11, TRA2A, TRA2B, TRPT1,
TSEN15, TSEN2, TSEN54, TSSC4, TXNL4A, U2AF1, USP39, USP4, USP49, YTHDC1, ZBTB8OS, ZC3H14, ZCRB1, ZMAT2, ZRSR2

GO term: RNA splicing
The process of removing sections of the primary RNA transcript to remove sequences not present in the mature form of the RNA and joining the remaining sections to form the mature form of the RNA.
Identifier: GO:0008380
Parent terms: is a RNA processing
Child terms with annotated genes: RNA splicing, via transesterification reactions (215); RNA splicing, via endonucleolytic cleavage and ligation (13)
